Organism: Rattus norvegicus
Source: miEAA, miRWalk GO mature

microRNAs (3):
rno-miR-9a-5p, rno-miR-145-5p, rno-miR-499-5p

microRNA set: GO0042692 muscle cell differentiation
